congenital myopathy 13
Homo sapiens, DISEASES (Jensen lab), knowledge channel; confidence from 1 to 5

A congenital myopathy that is characterized by congenital weakness, arthrogryposis, cleft palate, ptosis, myopathic facies, short stature, kykphoscoliosis, talipes deformities and susceptibility to malignant hyperthermia provoked by anesthesia and that has material basis in homozygous mutation in the STAC3 gene on chromosome 12q13.

Identifier: DOID:0060346
Synonyms: Bailey-Bloch congenital myopathy; Baily-Bloch congenital myopathy; CMYO13; CMYP13; congenital myopathy cleft palate and malignant hyperthermia; congenital myopathy, with cleft palate and malignant hyperthermia
Parent terms: is a autosomal recessive disease; is a congenital myopathy; is a cleft palate; is a malignant hyperthermia

Genes annotated directly (1):
- STAC3 (SH3 and cysteine rich domain 3): confidence 5, MedlinePlus
